Organism: Homo sapiens
Source: Gene Ontology annotations
Aspect: molecular function
Evidence codes: IEA electronic annotation; IMP mutant phenotype

Genes annotated directly (1):
- RRM1: enables, IMP PMID:21336276; IEA

Further genes annotated to more specific terms (2):
RRM2B, RRM2

GO term: ribonucleoside-diphosphate reductase activity
Catalysis of the formation of 2'-deoxyribonucleoside diphosphate from ribonucleoside diphosphate, using either thioredoxin disulfide or glutaredoxin disulfide as an acceptor.
Identifier: GO:0061731
Synonyms: ribonucleoside 5'-diphosphate reductase activity; ribonucleotide diphosphate reductase activity
Parent terms: is a oxidoreductase activity, acting on CH or CH2 groups, disulfide as acceptor
Child terms with annotated genes: ribonucleoside-diphosphate reductase activity, thioredoxin disulfide as acceptor (3); ribonucleoside-diphosphate reductase activity, glutaredoxin disulfide as acceptor (2)
